TMEM255B (Homo sapiens): relations recorded in curated interaction databases

TMEM255B interacts with ADAM19 (BioGRID) [PMID 33961781]; AMZ2 (BioGRID) [PMID 26186194]; ARFIP2 (IntAct/BioGRID) [PMID 32296183]; CLPTM1 (BioGRID) [PMID 33961781]; CSNK1G2 (BioGRID) [PMID 33961781]; DGAT2L6 (IntAct/BioGRID) [PMID 32296183]; HNRNPL (BioGRID) [PMID 28611215]; HSD17B13 (IntAct/BioGRID) [PMID 32296183]; PHYHIP (IntAct/BioGRID) [PMID 26186194, 28514442, 33961781]; PLXDC2 (BioGRID) [PMID 26186194, 33961781]; RHOU (BioGRID) [PMID 26598620]; SFT2D1 (IntAct/BioGRID) [PMID 32296183]; TMEM14B (IntAct/BioGRID) [PMID 32296183]; TMEM31 (BioGRID) [PMID 32296183]; WWP1 (IntAct/BioGRID) [PMID 26186194, 28514442, 33961781].